# ARF4

Organism: Homo sapiens
Source: miEAA, NPInter mature

microRNAs (164):
hsa-miR-1-3p, hsa-miR-103a-2-5p, hsa-miR-105-3p, hsa-miR-1207-3p, hsa-miR-1231, hsa-miR-1255a, hsa-miR-1255b-5p, hsa-miR-1266-5p, hsa-miR-1271-5p, hsa-miR-1272, hsa-miR-1275, hsa-miR-1283, hsa-miR-129-2-3p, hsa-miR-130a-3p, hsa-miR-130b-3p, hsa-miR-1323, hsa-miR-1324, hsa-miR-135b-3p, hsa-miR-136-3p, hsa-miR-141-3p, hsa-miR-142-3p, hsa-miR-144-3p, hsa-miR-148a-3p, hsa-miR-148b-3p, hsa-miR-150-3p,
hsa-miR-152-3p, hsa-miR-155-3p, hsa-miR-16-1-3p, hsa-miR-181a-3p, hsa-miR-182-3p, hsa-miR-185-3p, hsa-miR-187-3p, hsa-miR-18a-3p, hsa-miR-18b-3p, hsa-miR-190a-5p, hsa-miR-190b-5p, hsa-miR-1911-3p, hsa-miR-1913, hsa-miR-198, hsa-miR-19a-3p, hsa-miR-19b-1-5p, hsa-miR-19b-2-5p, hsa-miR-200a-3p, hsa-miR-2052, hsa-miR-206, hsa-miR-214-3p, hsa-miR-217-5p, hsa-miR-221-3p, hsa-miR-222-3p, hsa-miR-224-3p,
hsa-miR-24-2-5p, hsa-miR-25-3p, hsa-miR-298, hsa-miR-300, hsa-miR-301a-3p, hsa-miR-301b-3p, hsa-miR-302d-3p, hsa-miR-3065-3p, hsa-miR-3074-3p, hsa-miR-31-3p, hsa-miR-3123, hsa-miR-3126-3p, hsa-miR-3128, hsa-miR-3135a, hsa-miR-3146, hsa-miR-3148, hsa-miR-3151-5p, hsa-miR-3160-3p, hsa-miR-3171, hsa-miR-3179, hsa-miR-3185, hsa-miR-3189-3p, hsa-miR-32-3p, hsa-miR-3201, hsa-miR-3202,
hsa-miR-323a-3p, hsa-miR-324-3p, hsa-miR-326, hsa-miR-330-3p, hsa-miR-335-3p, hsa-miR-340-3p, hsa-miR-340-5p, hsa-miR-346, hsa-miR-361-3p, hsa-miR-362-3p, hsa-miR-363-3p, hsa-miR-367-3p, hsa-miR-371a-3p, hsa-miR-373-3p, hsa-miR-374a-3p, hsa-miR-374b-3p, hsa-miR-381-3p, hsa-miR-409-5p, hsa-miR-4260, hsa-miR-4269, hsa-miR-4270, hsa-miR-4278, hsa-miR-4282, hsa-miR-4283, hsa-miR-4284,
hsa-miR-4288, hsa-miR-4291, hsa-miR-4295, hsa-miR-4303, hsa-miR-4306, hsa-miR-4314, hsa-miR-454-3p, hsa-miR-494-3p, hsa-miR-495-3p, hsa-miR-499a-3p, hsa-miR-500b-5p, hsa-miR-506-3p, hsa-miR-507, hsa-miR-510-5p, hsa-miR-513a-3p, hsa-miR-518c-3p, hsa-miR-520d-3p, hsa-miR-522-3p, hsa-miR-524-3p, hsa-miR-532-3p, hsa-miR-539-5p, hsa-miR-543, hsa-miR-545-3p, hsa-miR-548a-3p, hsa-miR-548c-3p,
hsa-miR-548d-3p, hsa-miR-548e-3p, hsa-miR-548f-3p, hsa-miR-548g-3p, hsa-miR-548m, hsa-miR-548o-3p, hsa-miR-548p, hsa-miR-548v, hsa-miR-548x-3p, hsa-miR-557, hsa-miR-562, hsa-miR-569, hsa-miR-570-3p, hsa-miR-590-3p, hsa-miR-613, hsa-miR-616-3p, hsa-miR-618, hsa-miR-625-3p, hsa-miR-630, hsa-miR-632, hsa-miR-637, hsa-miR-652-3p, hsa-miR-654-3p, hsa-miR-655-3p, hsa-miR-659-3p,
hsa-miR-664a-3p, hsa-miR-665, hsa-miR-7-1-3p, hsa-miR-7-2-3p, hsa-miR-744-3p, hsa-miR-758-3p, hsa-miR-761, hsa-miR-873-5p, hsa-miR-888-3p, hsa-miR-922, hsa-miR-92a-1-5p, hsa-miR-92b-3p, hsa-miR-944, hsa-miR-96-3p
